Organism: Homo sapiens
Source: ChEA3 tissue library, endocrine glands
Content: genes co-expressed with the factor in samples of this tissue

Co-expressed genes (300):
CATSPER3, MYH15, ZKSCAN8P1, CRYZ, PROC, RGS7, SPATA9, THPO, CANX, C9orf43, CCDC47, CTC-260E6.2, AC002310.11, CSDE1, RAD21L1, CYP3A7-CYP3A51P, ARPC4-TTLL3, RP5-874C20.8, RP11-296A16.1, SBK3, ASGR2, ALDH3A1, HS3ST6, SH2D4B, IL18RAP,
TNNT1, DBX2, CTD-2026G22.1, MMP27, RP3-369A17.6, GLIS1, AURKC, MYL2, DDX23, YBX3, TNNT3, SLN, RP11-443P15.2, RASL10A, VTI1BP1, XPNPEP2, TRDN, PMF1-BGLAP, ANGPTL8, CTD-2027I19.2, TSKS, WDR38, HNRNPDL, CFAP61, RP11-548K23.11,
VIP, OPN4, LARP4P, FLNC, ART5, MAP7D1, TTC13, AMPD1, TNNI2, C1orf87, CRHR2, FIP1L1, JAKMIP1, DCAF6, ODAM, RAP1A, TMEM59, PARD6A, GLI1, HSPA4, SPMIP6, STYK1, SLC5A11, GOLGA5, RP11-169K16.8,
SSRP1, TMEM151A, CES1P1, KEAP1, DHRS7C, FUBP3, RPS16, ZFP91-CNTF, MIOS, ALKBH2, MMP17, SH2D2A, RP1-130H16.18, MAT2B, RP11-578F21.6, SELENOV, RIBC1, AIMP1, ASIP, ANKDD1B, GOLGA8K, HNRNPUL2-BSCL2, SMTNL1, ASB14, BFSP1,
GAL3ST1, CACNG6, BAG3, PES1, VIT, TDRD7, KCNE2, ACTN2, SPEF1, NT5C3AP1, THSD7B, ADA, THRAP3P1, GORASP2, KCNH8, GLRA4, SEL1L2, CUTC, RASGEF1C, MBD2, TAC1, RBM11, THRAP3, PPP1R36, CTNNAL1,
CASC3, FBXL5, APOBEC3H, UNC45B, CAST, TULP2, EBF3, ELAVL4, IRX6, TNNI1, NSMCE4A, SPINK5, RRP36, UPF2, ZBTB49, EIF4G1, ERC2, IFT54, NRG3, TECTA, PRRG2, TAS2R14, TTLL10, MSANTD3-TMEFF1, PHOSPHO2,
EFNA3, LOC102724594, KRI1, BMX, TRIM63, LARP7, MYF6, EWSR1, AC002985.3, MTMR14, COP1, CNTN3, DNAJA2, NPAS1, IL15RA, SLC6A12, RP11-343C2.11, EGF, CAVIN4, SLC26A9, BATF2, ATP6V0C, ZNF597, ZNF777, MYOZ1,
CAP2, DDX54, PTPRA, RAD23A, TBX22, WEE2, SERPINF2, CMTR1, ZHX1-C8orf76, SF3B2, PPP1R3F, ABLIM2, DNAI1, SECTM1, MACROH2A1, CLEC5A, ZFP2, MAST2, BBOX1, CBLC, CDV3, DTX2P1, ZDHHC1, BIVM-ERCC5, ZNF653,
MYRIP, ZDHHC7, GSTM1, DYNC1I1, GOLGA8VP, DPF3, RBM34, SLC35D2, ECPAS, GDF10, CES1, GLS2, PCDH19, ZFP69, ING4, MSL3, NRG2, ZNF622, PRIMPOL, CCDC9, STX19, ALKBH8, SLC2A9, ZMAT2, USP39,
TLE6, NRAP, SAFB, CD1D, PEX14, TAB1, ATP6V1E2, KRABD1, CCDC61, TMEM176B, PRAP1, ATP5MF-PTCD1, RTN2, TRAPPC13, MAGOH, DAZAP1, TOR1AIP1, SLC26A5, C10orf90, CHD4, INTS10, REM1, DSCAML1, ANP32B, CCAR2,
FHL1, PPP3CB, GABRA5, EIF1, FUS, TFCP2, IMPACT, NUCKS1, RMP64, PRCC, DDRGK1, HERC6, CTD-2583A14.10, LGI4, SHD, RAPGEFL1, HYI, SAE1, NSMCE1, LRRC23, ENO3, ZNF607, RNF20, MYO3A, KCNQ4,
NAA50, SPA17, MORN1, AMD1P3, CTNNBL1, KLHDC9, XIRP2, ABL1, USH1C, STS, PPP1R8, HHIPL2, BMPER, RBAK-RBAKDN, DRC10, DHRS13, ARPP21, LEP, TMCO6, STK25, ZBTB14, SMARCA5, DROSHA, PGD, CCDC192

Transcription factor: ZNF30 (zinc finger protein 30)
